Disease: Mesoaxial Synostotic Syndactyly with Phalangeal Reduction
Species: Homo sapiens
Database: Rat Genome Database disease ontology annotations
Identifier: DOID:9005938
Synonyms: MSSD; Syndactyly, Malik-Percin Type; SYNDACTYLY TYPE 9; syndactyly, type 9; syndactyly, type IX
Parent terms: is a syndactyly
Evidence codes: EXP inferred from experiment; IAGP association of genotype and phenotype

Genes annotated directly (1):
- BHLHA9 (basic helix-loop-helix family member a9): EXP from CTD; IAGP from ClinVar; IAGP from OMIM; 2 more
